presumptive wing vein L2
Drosophila melanogaster, Alliance of Genome Resources curated wild-type expression

Region of the wing pouch that will develop into wing vein L2.

Identifier: FBbt:00046030
Synonyms: L2 pro-vein; L2 provein
Parent terms: is a presumptive wing vein

Genes expressed here (2):
- Sulf1 (Sulfated): (late third instar larval stage, RNA in situ) PMID:21806980
- kni (knirps): (wandering third instar larval stage, immunohistochemistry) PMID:15073155
